Relations of Homo sapiens NLK in MSigDB transcription factor motif sets, through Pathway Commons

NLK has its expression controlled by AR; BACH1; BACH2; CDC5L; DBP; EGR1; EGR2; EGR3; EGR4; ELF2; ESR1; ETS2; GCM1; HMGA1; HNF4A; IL10; IRF1; JUN; KAT2B; LEF1; MAF; MAZ; MEF2A; MEIS1; MYB.
NLK has its expression controlled by MYOD1; MYOG; NFE2; NR1H4; NR3C1; PAX4; PBX1; PGR; PITX2; POU1F1; POU2F1; REL; RELA; RORA; RUNX2; SP1; SP3; SPZ1; STAT1; TCF3; TCF4; TGIF1; VDR; ZBTB14; ZNF384.